triacylglycerol lipase activity
Bos taurus, Gene Ontology annotations

Catalysis of the reaction: a triacylglycerol + H2O = a diacylglycerol + a fatty acid + H+.

Identifier: GO:0004806
Synonyms: TAG activity; triglyceride lipase activity
Parent terms: is a lipase activity; is a carboxylic ester hydrolase activity
Child terms with annotated genes: lipoprotein lipase activity (7)
Aspect: molecular function
Evidence codes: EXP inferred from experiment; IBA biological aspect of ancestor; IDA direct assay; IEA electronic annotation; ISS sequence or structural similarity

Genes annotated directly (10):
- PNPLA2 (patatin like phospholipase domain containing 2): enables, IEA; IBA; ISS
- LPL (lipoprotein lipase): enables, IDA PMID:10727238; EXP PMID:16179346; EXP PMID:27929370; EXP PMID:2885834; 2 more
- CEL (carboxyl ester lipase): enables, IEA; ISS; IBA
- ABHD2 (abhydrolase domain containing 2, acylglycerol lipase): enables, ISS; IEA
- PNLIPRP2 (pancreatic lipase related protein 2): enables, IEA; ISS
- LIPC (lipase C, hepatic type): enables, IEA; ISS
- LIPE (lipase E, hormone sensitive type): enables, IEA; ISS; IBA
- DDHD2 (DDHD domain containing 2): enables, IBA
- LIPF (lipase F, gastric type): enables, IDA PMID:8615791; IEA; IBA
- DAGLB (diacylglycerol lipase beta): enables, IEA; IBA

Genes annotated directly: enables, IEA (15):
LOC100297709, LIPN, DGAT1, PNLIP, LIPK, LIPG, PNPLA3, LIPA, PNLIPRP3, LIPJ, PLB1, PNLIPRP1, LIPM, AADAC, PNPLA4

Further genes annotated to more specific terms (1):
DAGLA
